GO term: positive regulation of telomeric D-loop disassembly
Species: Homo sapiens
Database: Gene Ontology annotations
Description: Any process that activates or increases the frequency, rate or extent of telomeric D-loop disassembly.
Identifier: GO:1905840
Synonyms: up regulation of telomeric D-loop disassembly; up-regulation of telomeric D-loop disassembly; upregulation of telomeric D-loop disassembly
Parent terms: is a positive regulation of telomeric loop disassembly; is a regulation of telomeric D-loop disassembly
Regulates: positively regulates telomeric D-loop disassembly
Aspect: biological process
Evidence codes: IDA direct assay

Genes annotated directly (1):
- POT1 (protection of telomeres 1): involved in, IDA PMID:16030011
